Organism: Homo sapiens
Source: Harmonizome dataset GeneSigDB Published Gene Signatures
Set type: PubMedID
Association: gene-PubMedID associations by PubMedID of publication reporting gene signature
Measurement: association by data aggregation

Genes (8):
- TIMP2 (TIMP metallopeptidase inhibitor 2)
- SERPINF1 (serpin family F member 1)
- TGFB1 (transforming growth factor beta 1)
- IL6ST (interleukin 6 cytokine family signal transducer)
- COL3A1 (collagen type III alpha 1 chain)
- CASP12 (caspase 12 (gene/pseudogene))
- F2R (coagulation factor II thrombin receptor)
- ELN (elastin)

Gene set: 19118092-TableS3
Study: PMID:19118092
Link: http://genesigdb.org/genesigdb/signaturedetail.jsp?signatureId=19118092-TableS3
